# GATAD2B (GATA zinc finger domain containing 2B)

Organism: Homo sapiens
Source: DoRothEA, low-confidence levels D and E
Confidence scale: A (highest, curated) to E (lowest, predicted from motifs or co-expression)

Confidence E, negative mode of regulation (414):
ADNP2, AKAP8, AKAP8L, AMBRA1, ANKHD1, ANKLE2, ANKRD13C, ARHGAP17, ARHGEF7, ARID1B, ARID2, ARID4A, ARID4B, ARIH1, ARMC8, ARNT, ARPC1A, ARV1, ASB14, ASXL1, ATF7, ATG2A, ATG2B, ATN1, ATP5MC3,
ATP5PF, ATXN2, ATXN7, B3GAT2, BACH2, BARD1, BAZ2A, BPTF, BRAF, BRD1, BRD4, BRWD1, BRWD3, CACUL1, CASC3, CBLB, CCAR1, CDK11B, CDK17, CDK2, CDKN1B, CELF1, CEP57, CEP95, CERS5,
CHD2, CHD6, CINP, CISD3, CNOT2, CNOT9, COA3, COMMD8, COPS7A, COX16, CPNE1, CREBRF, CRTC2, CTDSPL2, CYB561D2, CYLD, CYTH1, DCAF5, DCAF8, DDHD1, DDT, DDX19B, DDX20, DDX39B, DDX42,
DDX46, DDX47, DENND6A, DGKH, DHX36, DICER1, DLGAP4, DMAC1, DRD4, DVL3, ECHS1, EDRF1, EIF4E2, EIF4ENIF1, ELK4, ELL, EMSY, ENTPD4, EXOSC10, FAHD1, FAM131A, FBXL20, FBXO42, FBXO7, FBXW7,
FHIP2A, FNBP1, FNBP4, FNIP1, FOXJ2, FOXJ3, FOXK1, FOXP1, G2E3, GABARAPL1, GABPB1, GAN, GAPVD1, GGNBP2, GIGYF2, GLRX5, GNL1, GON4L, GON7, GPATCH1, GPATCH8, GRIPAP1, GTF3C2, GTF3C6, GTPBP1,
HECA, HMGXB4, HNRNPA3, HNRNPD, HNRNPDL, HNRNPH1, HNRNPL, ILF3, INO80D, INPP5D, IST1, JARID2, JMJD1C, KANSL1, KANSL3, KAT6A, KDM3A, KDM5A, KDM5B, KDM5C, KDM7A, KGD4, KIAA1328, KLHL24, KMT2A,
KMT2E, KPNA6, LARP4B, LEMD2, LMBR1L, LONRF3, LRCH1, LRCH3, LRIG2, LRRFIP2, LSM1, LSM3, LY6G5B, MAML1, MAP4K5, MAPK8, MARCHF6, MATR3, MAU2, MCPH1, MDH1, MDM4, MECP2, MED28, MEF2D,
METTL22, MIDEAS, MRPL13, MRPL15, MRPL57, MRPL58, MRPS16, MRPS18C, MRPS28, MRPS33, MRPS7, MRRF, MTF2, MTMR3, MTPAP, MTR, MXD1, N4BP2L1, NAA16, NAA25, NAPB, NBPF9, NDUFA8, NDUFB6, NDUFC2,
NEMP1, NFRKB, NFX1, NIPBL, NKTR, NONO, NPAT, NPC1, NR1D1, NR2C1, NR2C2, NSD3, NUP107, OGA, OGFR, ORC2, OSBPL2, OTUD7B, OVGP1, OXSR1, PAFAH1B1, PAN3, PATL1, PAXBP1, PDE8A,
PHC3, PHF1, PHF12, PHF13, PHF20, PHF21A, PHF3, PHF8, PHIP, PIAS2, PIP4P1, PIP5K1A, PNISR, POM121C, POP4, POU2F1, POU6F1, PPCS, PPME1, PPP3CC, PPP4R3A, PPP6R3, PRADC1, PRDM2, PRDX3,
PROSER3, PRRC2C, PSMD11, PTBP2, PTK2, PUM1, QRICH1, R3HCC1L, RAB21, RAD54L2, RBM15, RBM25, RBM28, RBM33, RBPJ, RBSN, RC3H1, RCOR3, REPS1, RGPD5, RGPD8, RIC1, RICTOR, RIF1, RLF,
RLIM, RNF168, RNMT, RO60, RPAIN, RSBN1, RSRC2, RUBCN, SAFB, SAMD4B, SAP130, SARNP, SART3, SAXO4, SCAF4, SDHB, SEC24B, SEC61A2, SENP5, SENP6, SESTD1, SETD2, SETD5, SETDB1, SF1,
SIK3, SIN3A, SIPA1L1, SLC3A1, SMAD4, SMARCC2, SMCHD1, SMIM30, SMURF1, SNRPA1, SNRPC, SNX27, SPAG9, SPEN, SRGAP1, SRRM1, SRSF11, SRSF4, SS18L1, STK4, SUPT5H, SUPT6H, SUPV3L1, TAF1, TAF15,
TAPT1, TBC1D12, TBC1D15, TBC1D25, TBK1, TBX19, TENT4A, TEX10, THOC2, TIMM8B, TLK2, TNKS, TNRC6B, TP53INP1, TPP2, TRAF6, TRAPPC2, TRIM33, TRPC4AP, TSPO, TSR3, TTC17, TULP3, TUT4, U2AF1,
UBAP2, UBAP2L, UBE2H, UBE2R2, UBE2V1, UBR2, UBR4, UBR5, UBXN7, UFD1, UHRF2, UIMC1, ULK1, UPF3B, UQCR10, UQCR11, UQCRQ, USP24, USP3, USP31, USP36, USP47, USP48, VPS53, WAC,
WDR33, WDR70, WDR91, WHAMM, WTAP, XPC, XRN1, XTBD1, YPEL2, YTHDC1, YY1, YY1AP1, ZBTB20, ZBTB43, ZBTB44, ZC3H11D, ZC3H6, ZFP36L1, ZFP36L2, ZFX, ZFYVE1, ZHX2, ZKSCAN8, ZMYM2, ZNF136,
ZNF143, ZNF160, ZNF318, ZNF394, ZNF445, ZNF451, ZNF483, ZNF496, ZNF516, ZNF548, ZNF592, ZNF609, ZNF791, ZSWIM6
